Transcription factor: ATOH7 (atonal bHLH transcription factor 7)
Species: Homo sapiens
Database: ChEA3 tissue library, ovary
Content: genes co-expressed with the factor in samples of this tissue

Co-expressed genes (300):
RPS27P29 EBAG9P1 RP11-679I18.4 AC002075.4 UBE2L4 AC002310.10 SETP7 RPLP2P1 FDPSP4 AC007064.22 RP11-158D2.1 RP1-308E4.1 RPS7P12 RP11-262M14.2 MIX23P5 RP11-534L20.4 CTA-326K9.1 SFR1P1 RPL23AP80 RPL12P21 RP11-646E18.3 CICP2 RP11-336N8.2 RP11-609L23.2 RP11-252I14.1
TAF9BP2 OR4A11P AC108059.4 RALGPS2 MGAT4EP RP11-419M24.1 AC093106.6 RP11-397J20.1 HSPE1P27 SAP18P2 CDCA4P1 VN2R3P RP11-30L15.4 RAD1P1 KRT8P3 RP11-179A10.2 AC005086.2 RP11-417N10.5 RP5-849H19.2 HNRNPA3P1 SLC19A4P OR4N1P RP11-87O11.1 DNAJC19P8 RP11-34P13.16
CBX5P1 GSTT4 RPS27P23 OR2V1 TRBV5-6 RP11-341D18.5 KRTAP5-4 SLAMF9 SETP1 RP11-123N4.4 SERPINB13 RPL29P12 CD8B2 OGFOD1P1 XKR3 RP11-393I2.2 RP11-255B23.1 ZAR1L RP11-430C1.2 HNRNPDLP2 UCN2 ACRBP OR5P4P RP13-177J6.4 SLC39A12
RP11-6B6.3 RP11-173G21.1 FRA10AC1 CTRL AC087163.2 DRC7 CTD-2122P11.1 YPEL2 JRKL RNASEH2A SLC4A9 RP5-994D16.11 RNF212B RIN1 SUPT3H AC000095.9 RP1-140K8.2 TBX5 KRT17P3 UNC93B6 CTD-2535L24.2 NOP56P3 RP11-12A20.4 RP11-313I2.5 RBMXP4
RAB6C RP5-961K14.2 TRMO SDAD1P1 KLHDC1 CLNS1AP1 RP11-193H5.8 RPSAP9 ZSCAN5DP COLEC10 HSFY2 RGS6 LETM1P2 RPL14P3 PDCL3P5 TPM3P7 TATDN2P1 CTD-2318O12.1 RP11-9L18.2 RPL7P10 PNRC2P1 PDE8A RP11-20I20.1 LILRA1 L1TD1
MORN4 RP11-491H9.3 GPR141 KPNA7 RPS9P1 ZSCAN16 TREX2 ZNF239 HNRNPA3P12 SLAMF7 C1orf35 EFCC1 THAP9 AC015688.3 ZNF215 SMN2 C1orf216 MGST3 SLC25A5P7 PRADC1 CTD-2090I13.3 RP11-79D8.2 RPSAP54 RASL11A FAM43B
AC009065.1 USP17L19 NPB HSPA8P7 IGKV3-7 PCDHB9 RP4-777O23.3 RP13-512J5.1 RP11-674I16.2 PMS2P5 LURAP1 RLIG1 PMCHL1 ZDHHC22 DCDC2C DNAJB12 GUSBP1 METTL25 ARHGEF19 TATDN2P3 DRC4 ILF2P1 RP11-305B6.1 CLP1 C1orf74
LANCL2 RP11-339B9.1 TAS2R20 CTD-3138B18.4 PRICKLE2 HNRNPA1P4 TMEM120A RBM41 PTGES3P3 CRIPTO APC2 MTATP8P2 SSUH2 DUOXA1 GTSF1 RP11-567O18.1 BIRC5 NPM1P22 BMAL1 TAS2R15P ATP5MF-PTCD1 EXOC5P1 RP11-23E10.4 EFCAB10 GLIS1
AC093724.2 PLCL1 SNTG2 FANCI NMNAT1 RP11-566K19.9 MYOCD SP3P FAM216B UBE2MP1 SLAMF6 GIMAP7 ICE2 CTD-2049O17.1 EXD1 AGAP7P ZNF257 PCDHGB4 RP11-561O4.1 GABRA6 INPP5B FCRL2 ERVFRD-3 CA6 ZNF449
MTND4P30 OR7E12P RPL6P27 RP11-760D2.7 ADAM29 ZNF843 HSPD1P11 ZSCAN20 AC002398.9 NCAPH SZRD1 CCDC93 RP11-432B6.3 RP4-539M6.19 HSPA8P8 MPV17 NIPA2P1 AC092610.12 LMX1A TLR8 ADA TAS2R31 GPALPP1 RP11-584P21.4 PRR16
LRRC49 MARK2 ZSCAN2 ERCC2 ASXL3 ST8SIA5 RP11-72B4.2 RHEBP2 RFESD TTC7B NEFH GIMAP5 OFD1P17 KIF5A EEF1A1P31 PABPC1P1 TRMT13 PIH1D2 FRS2 ETV2 RRP36 C3orf62 RPL15P18 GRHL1 NEDD8-MDP1
CEP83 CLSTN2 RPS3AP12 MTIF2 TMEM135 YJEFN3 STAG3L5P RP11-117N2.2 TRIM52 CHRNA5 RP11-927P21.5 DSTNP1 ZNF77 KIN EMBP1 RP11-548H18.2 TAF13 N4BP2L2 GRIK4 RP11-411B6.6 INO80C HYI ZC3HAV1L RP11-762H8.2 KIR3DX1
